Organism: Homo sapiens
Source: miEAA, NPInter mature

microRNAs (6):
hsa-miR-181b-3p, hsa-miR-186-3p, hsa-miR-200c-3p, hsa-miR-615-3p, hsa-miR-744-3p, hsa-miR-93-3p

microRNA set: MT-ATP6
